Gene set: PMC5364060-NIHMS808256-supplement-supp table1.xlsx-LG1 Pathways Down - Genes-IL2 Stat5 Signaling
Species: Homo sapiens
Database: Enrichr library Rummagene signatures
Study: PMC5364060
Set type: gene sets mined from supplementary tables of open-access papers
Resource: https://rummagene.com/

Labelled down (71):
BMPR2, P2RX4, IFITM2, CCND3, IL2RB, MYO1E, HK2, ITGAV, RNH1, GPR65, DCPS, NRP1, EMP1, CYFIP1, TNFRSF4, CDC6, POU2F1, GSTO1, PRAF2, RRAGD, PRKCH, HUWE1, IFITM3, SERPINC1, FGL2,
SNX9, ST3GAL4, IL18R1, LRIG1, MXD1, SHE, ENPP1, PHTF2, NFIL3, SERPINB6, NDRG1, LRRC8C, IL10, TLR7, BCL2L1, FAH, NFKBIZ, IKZF4, IRF6, CKAP4, SYNGR2, SLC1A5, NCOA3, PLAGL1, MYO1C,
MAPKAPK2, SPRED2, CD81, PIM1, CCND2, CXCL10, AHCY, APLP1, AHNAK, PLPP1, SLC29A2, CDCP1, CASP3, GPX4, GPR83, SH3BGRL2, DHRS3, BATF, CCNE1, KLF6, HIPK2
